Transcription factor: Sox9 (SRY (sex determining region Y)-box 9)
Species: Mus musculus
Database: TransmiR v3, literature

Activated microRNAs (2):
- mmu-mir-455: chondrocytes, ChIP; PMID 34230481
- mmu-mir-202: PMID 23843232

Repressed microRNAs (1):
- mmu-mir-96: HL-1, ChIP, Luciferase reporter assay; PMID 35686454
